Organism: Saccharomyces cerevisiae S288C
Source: Gene Ontology annotations
Aspect: molecular function
Evidence codes: IBA biological aspect of ancestor; IDA direct assay; IEA electronic annotation

Genes annotated directly (1):
- EHD3 (mitochondrial 37S ribosomal protein mS47 EHD3): enables, IDA PMID:12697341; IEA; IBA

GO term: 3-hydroxyisobutyryl-CoA hydrolase activity
Catalysis of the reaction: 3-hydroxy-2-methylpropanoyl-CoA + H2O = CoA + 3-hydroxy-2-methylpropanoate.
Identifier: GO:0003860
Parent terms: is a short-chain fatty acyl-CoA hydrolase activity
